# AIYR

Organism: Caenorhabditis elegans
Source: Alliance of Genome Resources curated wild-type expression

Amphid interneuron

Genes expressed here (125):
- abi-1 (SH3 domain-containing protein): (Nematoda Life Stage, immunohistochemistry) PMID:19168673
- acr-14 (AcetylCholine Receptor): (Nematoda Life Stage, in situ reporter) PMID:17612406; (Nematoda Life Stage, in situ reporter) PMID:15780142
- aex-2 (G-protein coupled receptor aex-2): (Nematoda Life Stage, in situ reporter) PMID:35748387
- aho-3 (Alpha/beta hydrolase domain-containing protein aho-3): (Nematoda Life Stage, in situ reporter) PMID:15177025; (Nematoda Life Stage, in situ reporter) PMID:22512337
- alr-1 (Homeobox ARX homolog alr-1): (L4 larva Ce, in situ reporter) PMID:32814896
- atg-2 (Autophagy-related protein 2): (Nematoda Life Stage, in situ reporter) PMID:27396362
- atg-9 (Autophagy-related protein 9): (Nematoda Life Stage, in situ reporter) PMID:27396362
- B0207.7 (Protein kinase domain-containing protein): (Nematoda Life Stage, in situ reporter) PMID:15177025
- bus-18 (Lysophosphatidylinositol acyltransferase 10): (Nematoda Life Stage, in situ reporter) PMID:20668164
- C16B8.4 (Fibronectin type-III domain-containing protein): (Nematoda Life Stage, in situ reporter) PMID:15177025
- cam-1 (Tyrosine-protein kinase receptor cam-1): (Nematoda Life Stage, in situ reporter) PMID:10556063
- cdc-42 (Cell division control protein 42 homolog): (Nematoda Life Stage, in situ reporter) PMID:32101740
- ceh-10 (Homeobox protein ceh-10): (L4 larva Ce, in situ reporter) PMID:32814896; (Nematoda Life Stage, in situ reporter) PMID:7789259; 1 more
- ceh-100 (Homeobox domain-containing protein): (L4 larva Ce, expression assay) PMID:32814896
- ceh-21 (Homeobox protein ceh-21): (L4 larva Ce, in situ reporter) PMID:32814896
- ceh-23 (Homeobox protein ceh-23): (Nematoda Life Stage, in situ reporter) PMID:15177025; (L4 larva Ce, expression assay) PMID:32814896
- ceh-30 (Homeobox protein ceh-30): (L4 larva Ce, in situ reporter) PMID:32814896
- ceh-38 (Homeobox protein ceh-38;One cut domain family member): (L4 larva Ce, in situ reporter) PMID:32814896
- ceh-39 (Homeobox protein ceh-39): (L4 larva Ce, in situ reporter) PMID:32814896
- ceh-41 (Homeobox domain-containing protein): (L4 larva Ce, in situ reporter) PMID:32814896
- ceh-44 (Homeobox protein cut-like ceh-44): (L4 larva Ce, expression assay) PMID:32814896
- ceh-48 (One cut domain family member): (L4 larva Ce, in situ reporter) PMID:32814896
- ceh-58 (Homeobox domain-containing protein): (L4 larva Ce, expression assay) PMID:32814896
- ceh-74 (Homeobox domain-containing protein): (L4 larva Ce, in situ reporter) PMID:32814896
- ceh-82 (Homeobox domain-containing protein): (L4 larva Ce, in situ reporter) PMID:32814896
- ceh-88 (Homeobox domain-containing protein): (L4 larva Ce, in situ reporter) PMID:32814896
- ceh-89 (Homeodomain-only protein): (L4 larva Ce, expression assay) PMID:32814896
- cfz-2 (Frizzled-2): (Nematoda Life Stage, in situ reporter) PMID:29962933
- cho-1 (High-affinity choline transporter 1): (Nematoda Life Stage, in situ reporter) PMID:26705699; (Nematoda Life Stage, in situ reporter) PMID:33378642
- chts-1 (EGF-like domain-containing protein;Peritrophic membrane chitin binding protein): (Nematoda Life Stage, in situ reporter) PMID:15177025
- ckr-2 (G-protein coupled receptors family 1 profile domain-containing protein): (Nematoda Life Stage, in situ reporter) PMID:15177025
- cnb-1 (EF-hand domain-containing protein;Protein phosphatase 2B regulatory subunit cnb-1): (Nematoda Life Stage, in situ reporter) PMID:11879652
- coel-1 (Tubulin-specific chaperone cofactor E-like protein): (Nematoda Life Stage, in situ reporter) PMID:24098140
- daf-16 (Forkhead box protein O): (Nematoda Life Stage, in situ reporter) PMID:22069193
- del-4 (Amiloride-sensitive sodium channel): (Nematoda Life Stage, in situ reporter) PMID:29301909
- des-2 (Acetylcholine receptor DES-2-like protein;Acetylcholine receptor subunit alpha-type des-2): (Nematoda Life Stage, in situ reporter) PMID:15177025
- dkf-2 (Serine/threonine-protein kinase dkf-2): (Nematoda Life Stage, in situ reporter) PMID:19671928
- dmsr-1 (G-protein coupled receptor dmsr-1): (Nematoda Life Stage, in situ reporter) PMID:28094002
- dop-2 (Dopamine receptor 2): (Nematoda Life Stage, in situ reporter) PMID:33378642
- dop-5 (G-protein coupled receptors family 1 profile domain-containing protein): (Nematoda Life Stage, in situ reporter) PMID:27984591
- dop-6 (G-protein coupled receptors family 1 profile domain-containing protein): (Nematoda Life Stage, in situ reporter) PMID:33378642
- drn-1 (GTP-binding protein drn-1): (Nematoda Life Stage, in situ reporter) PMID:15177025
- exc-7 (RRM domain-containing protein): (newly molted young adult hermaphrodite Ce, expression assay) PMID:32550450
- F16C3.1 (G-protein coupled receptors family 1 profile domain-containing protein): (Nematoda Life Stage, in situ reporter) PMID:15177025
- F54E4.4 (ShKT domain-containing protein): (Nematoda Life Stage, in situ reporter) PMID:15177025
- fax-1 (Nuclear hormone receptor family member fax-1): (Nematoda Life Stage, immunohistochemistry) PMID:16183052
- flp-1 (SQPNFLRF-amide): (Nematoda Life Stage, in situ reporter) PMID:15236235
- flp-18 (SVPGVLRF-amide 3): (Nematoda Life Stage, in situ reporter) PMID:33378642; (Nematoda Life Stage, in situ reporter) PMID:15236235; 2 more
- frpr-18 (FMRFamide peptide receptor frpr-18): (Nematoda Life Stage, in situ reporter) PMID:27585848
- frpr-3 (G-protein coupled receptors family 1 profile domain-containing protein): (Nematoda Life Stage, in situ reporter) PMID:30146306
- gar-2 (G-protein coupled receptors family 1 profile domain-containing protein;Muscarinic acetylcholine receptor gar-2): (Nematoda Life Stage, in situ reporter) PMID:15177025
- gcy-1 (Receptor-type guanylate cyclase gcy-1): (Nematoda Life Stage, in situ reporter) PMID:16547101
- glc-3 (Ig-like domain-containing protein): (Nematoda Life Stage, in situ reporter) PMID:33378642; (Nematoda Life Stage, in situ reporter) PMID:33428618; 1 more
- glc-4 (Glutamate-gated ChLoride channel): (Nematoda Life Stage, in situ reporter) PMID:33428618
- glr-4 (GLutamate Receptor family (AMPA)): (Nematoda Life Stage, in situ reporter) PMID:33378642
- grk-2 (G protein-coupled receptor kinase 2): (Nematoda Life Stage, in situ reporter) PMID:28968387
- hen-1 (HEsitatioN behavior): (Nematoda Life Stage, immunohistochemistry) PMID:12062106
- hlh-16 (BHLH domain-containing protein): (Nematoda Life Stage, in situ reporter) PMID:21737278
- inx-1 (Innexin): (Nematoda Life Stage, in situ reporter) PMID:19621339
- inx-18 (Innexin): (Nematoda Life Stage, expression assay) PMID:15177025
- inx-19 (Innexin-19): (Nematoda Life Stage, in situ reporter) PMID:17512411; (Nematoda Life Stage, in situ reporter) PMID:23093425
- inx-7 (Innexin;Innexin-7): (Nematoda Life Stage, in situ reporter) PMID:19621339
- jnk-1 (Stress-activated protein kinase jnk-1): (Nematoda Life Stage, in situ reporter) PMID:15177025
- kal-1 (WAP-type 'four-disulfide core): (Nematoda Life Stage, in situ reporter) PMID:11493519; (Nematoda Life Stage, in situ reporter) PMID:11983919
- kin-29 (Serine/threonine-protein kinase kin-29): (Nematoda Life Stage, in situ reporter) PMID:11832225
- lat-1 (Latrophilin-like protein 1): (Nematoda Life Stage, in situ reporter) PMID:15177025
- ldb-1 (LIM domain-binding protein 1;LIM interaction domain-containing protein): (Nematoda Life Stage, in situ reporter) PMID:15177025
- lgc-27 (Neurotransmitter-gated ion-channel ligand-binding domain-containing protein): (Nematoda Life Stage, in situ reporter) PMID:15177025
- lgc-35 (Gamma-aminobutyric acid receptor subunit beta): (Nematoda Life Stage, in situ reporter) PMID:25673867
- lgc-38 (Gamma-aminobutyric acid receptor subunit beta): (Nematoda Life Stage, in situ reporter) PMID:27740909; (Nematoda Life Stage, in situ reporter) PMID:15177025
- lgc-46 (putative ligand-gated ion channel 46): (Nematoda Life Stage, in situ reporter) PMID:15177025
- lin-11 (Protein lin-11): (Nematoda Life Stage, in situ reporter) PMID:12883006
- lin-14 (Protein lin-14): (Nematoda Life Stage, in situ reporter) PMID:15177025
- lin-39 (Homeobox protein lin-39): (L4 larva Ce, in situ reporter) PMID:32814896; (Nematoda Life Stage, in situ reporter) PMID:35226663
- lin-41 (Protein lin-41): (Nematoda Life Stage, expression assay) PMID:35622497
- mgl-1 (G-protein coupled receptors family 3 profile domain-containing protein;putative metabotropic glutamate receptor mgl-1): (Nematoda Life Stage, in situ reporter) PMID:15177025; (Nematoda Life Stage, in situ reporter) PMID:28807780
- mig-10 (Abnormal cell migration protein 10): (Nematoda Life Stage, in situ reporter) PMID:23028145; (Nematoda Life Stage, in situ reporter) PMID:22451697
- mig-32 (Polycomb group RING finger protein 3 homolog mig-32): (all stages Ce, in situ reporter) PMID:35604893
- mod-1 (Serotonin-gated chloride channel mod-1): (Nematoda Life Stage, in situ reporter) PMID:22491324; (Nematoda Life Stage, in situ reporter) PMID:19193891; 1 more
- ncs-1 (Neuronal calcium sensor 1): (Nematoda Life Stage, in situ reporter) PMID:28143932; (Nematoda Life Stage, in situ reporter) PMID:11343658
- ncx-1 (Calx-beta domain-containing protein): (Nematoda Life Stage, in situ reporter) PMID:23893482
- ngn-1 (Helix-loop-helix protein ngn-1): (embryo Ce, in situ reporter) PMID:34854469
- nhx-1 (Sodium/hydrogen exchanger): (Nematoda Life Stage, in situ reporter) PMID:15177025
- nlg-1 (Carboxylesterase type B domain-containing protein;Neuroligin-1): (Nematoda Life Stage, in situ reporter) PMID:20083577; (Nematoda Life Stage, in situ reporter) PMID:30559302; 1 more
- nlp-15 (Neuropeptide-Like Protein): (Nematoda Life Stage, in situ reporter) PMID:15177025
- nlp-58 (Neuropeptide-Like Protein): (Nematoda Life Stage, in situ reporter) PMID:33945998
- npr-11 (Putative neuropeptide Y receptor 11): (Nematoda Life Stage, in situ reporter) PMID:20364145
- npr-14 (G-protein coupled receptors family 1 profile domain-containing protein): (Nematoda Life Stage, in situ reporter) PMID:15177025
- npr-35 (G-protein coupled receptors family 1 profile domain-containing protein): (Nematoda Life Stage, in situ reporter) PMID:15177025
- nssp-64 (neuronal small secreted protein): (Nematoda Life Stage, in situ reporter) PMID:15177025
- ocr-2 (Ion transport domain-containing protein): (Nematoda Life Stage, in situ reporter) PMID:33378642
- octr-1 (G-protein coupled receptors family 1 profile domain-containing protein): (Nematoda Life Stage, in situ reporter) PMID:18057198
- pes-7 (Calponin-homology (CH) domain-containing protein): (Nematoda Life Stage, in situ reporter) PMID:32101740
- pkc-1 (Protein kinase C;Protein kinase C-like 1B): (Nematoda Life Stage, in situ reporter) PMID:15920475
- pll-1 (Phosphoinositide phospholipase C): (Nematoda Life Stage, in situ reporter) PMID:15177025
- R10H10.4 (DUF3149 domain-containing protein): (Nematoda Life Stage, in situ reporter) PMID:15177025
- ser-2 (G-protein coupled receptors family 1 profile domain-containing protein;Tyramine receptor Ser-2): (Nematoda Life Stage, in situ reporter) PMID:33378642; (Nematoda Life Stage, in situ reporter) PMID:11493519; 2 more
- siah-1 (E3 ubiquitin-protein ligase siah-1): (Nematoda Life Stage, in situ reporter) PMID:15177025
- skn-1 (BZIP domain-containing protein;Protein skinhead-1): (Nematoda Life Stage, in situ reporter) PMID:28459841
- snb-1 (Synaptobrevin-1): (Nematoda Life Stage, in situ reporter) PMID:15177025
- spat-3 (E3 ubiquitin-protein ligase RING2 homolog spat-3): (Nematoda Life Stage, in situ reporter) PMID:35604893
- sra-11 (Serpentine receptor class alpha-11): (Nematoda Life Stage, in situ reporter) PMID:7585938; (Nematoda Life Stage, in situ reporter) PMID:11493519; 3 more
- srab-3 (Serpentine Receptor, class AB (class A-like)): (Nematoda Life Stage, in situ reporter) PMID:29293491
- sri-1 (Serpentine Receptor, class H): (Nematoda Life Stage, in situ reporter) PMID:29293491; (Nematoda Life Stage, in situ reporter) PMID:33378642
- sri-12 (G protein-coupled receptor): (Nematoda Life Stage, in situ reporter) PMID:29293491
- sri-36 (Serpentine Receptor, class I): (Nematoda Life Stage, in situ reporter) PMID:29293491
- srx-14 (7TM GPCR serpentine receptor class x (Srx) domain-containing protein): (Nematoda Life Stage, in situ reporter) PMID:29293491
- str-102 (Serpentine receptor class r-10): (Nematoda Life Stage, in situ reporter) PMID:29293491
- T19C4.5 (GLOBIN domain-containing protein): (Nematoda Life Stage, in situ reporter) PMID:15177025
- tax-6 (Serine/threonine-protein phosphatase 2B catalytic subunit): (Nematoda Life Stage, in situ reporter) PMID:11879652
- tex-2 (SMP-LTD domain-containing protein): (Nematoda Life Stage, in situ reporter) PMID:15177025
- top-1 (DNA topoisomerase 1): (Nematoda Life Stage, in situ reporter) PMID:22452997
- tpst-1 (Protein-tyrosine sulfotransferase A): (Nematoda Life Stage, in situ reporter) PMID:15177025
- trx-2 (Thioredoxin;putative thioredoxin-2): (Nematoda Life Stage, in situ reporter) PMID:22220943
- ttx-3 (LIM/homeobox protein ttx-3): (L4 larva Ce, expression assay) PMID:32814896; (Nematoda Life Stage, in situ reporter) PMID:24353061; 6 more
- txt-19 (transcellular chaperone signaling (x)cross tissue): (Nematoda Life Stage, in situ reporter) PMID:15177025
- unc-17 (Vesicular acetylcholine transporter unc-17): (Nematoda Life Stage, in situ reporter) PMID:26705699; (Nematoda Life Stage, in situ reporter) PMID:33378642
- unc-47 (Vesicular GABA transporter): (Nematoda Life Stage, in situ reporter) PMID:27740909
- unc-9 (Innexin;Innexin unc-9): (Nematoda Life Stage, in situ reporter) PMID:19621339
- vab-2 (Ephrin RBD domain-containing protein): (Nematoda Life Stage, in situ reporter) PMID:23979582
- wrk-1 (Ig-like domain-containing protein): (Nematoda Life Stage, in situ reporter) PMID:16554520; (Nematoda Life Stage, in situ reporter) PMID:17027485; 1 more
- Y40C5A.4 (G-protein coupled receptors family 1 profile domain-containing protein;GP-PDE domain-containing protein): (Nematoda Life Stage, in situ reporter) PMID:15177025
- zag-1 (Zinc finger E-box-binding homeobox protein zag-1): (L4 larva Ce, in situ reporter) PMID:32814896
- zfh-2 (Zinc Finger and Homeobox;Zinc finger homeobox protein 4;Zinc finger protein): (L4 larva Ce, expression assay) PMID:32814896
- ZK757.1 (uncharacterized protein): (Nematoda Life Stage, in situ reporter) PMID:15177025

Identifier: WBbt:0003961
Parent terms: is a AIY; is a head neuron; is a embryonic cell; part of ventral ganglion (post)
